# GCAGGGU

Organism: Mus musculus
Source: miEAA, miRBase Seed family mature

microRNAs (1):
mmu-miR-7218-5p
